Gene set: actb
Organism: Homo sapiens
Source: Harmonizome dataset GeneRIF Biological Term Annotations
Set type: biological term
Association: gene-biological term associations from literature-supported statements describing functions of genes
Measurement: association by literature curation
actin, beta. This gene encodes one of six different actin proteins. Actins are highly conserved proteins that are involved in cell motility, structure, and integrity. This actin is a major constituent of the contractile apparatus and one of the two nonmuscle cytoskeletal actins. [provided by RefSeq, Jul 2008] (NCBI Entrez Gene Database, 60)

Genes (14):
- ACTB (actin beta)
- ACTG1 (actin gamma 1)
- ACTN4 (actinin alpha 4)
- BZW1 (basic leucine zipper and W2 domains 1)
- GLI1 (GLI family zinc finger 1)
- HSPA5 (heat shock protein family A (Hsp70) member 5)
- MACC1 (MET transcriptional regulator MACC1)
- NXPH1 (neurexophilin 1)
- OCM (oncomodulin)
- PRPS1L1 (phosphoribosyl pyrophosphate synthetase 1 like 1)
- RAC1 (Rac family small GTPase 1)
- RPA3 (replication protein A3)
- TIA1 (TIA1 cytotoxic granule associated RNA binding protein)
- TIAL1 (TIA1 cytotoxic granule associated RNA binding protein like 1)
